Gene list: PMC6329304-Data Sheet 1.docx-3-FGFR1 FGFR1
Species: Homo sapiens
Database: Enrichr library Rummagene kinases
Study: PMC6329304
Set type: gene sets mined from supplementary tables of open-access papers
Resource: https://rummagene.com/

Genes (53):
AFF4, AKAP9, ARID2, ATR, BCL9, BCOR, BRD4, BRIP1, CACNA1D, CARD11, CBLB, CDKN2A, CIC, CIITA, CNTRL, CUX1, DCTN1, EGFR, EP300, FBXW7, FGFR2, GNAS, HIP1, IKZF1, KDM5A,
KDR, KMT2C, MAP2K1, MTOR, NCOR1, NONO, NTRK1, PBX1, PDGFRB, POLE, PRDM1, PRDM16, PTPN13, PTPRB, PTPRC, RAC1, RAF1, RET, SLC34A2, SPEN, SRGAP3, STAG2, SYK, TET1, TET2,
TSC2, UBR5, WRN
